Organism: Drosophila melanogaster
Source: singleCellBase
Tissue: Eye

Markers, PMID 32431014 (10):
- CG12481 (uncharacterized protein)
- CG13737 (uncharacterized protein)
- DII
- GstD9 (Glutathione S transferase D9)
- hth (homothorax)
- nemv
- Pka-C3 (Protein kinase, cAMP-dependent, catalytic subunit 3)
- salr (spalt-related)
- Sb (Stubble)
- TwdlT (TweedleT)

Cell type: A2 cells, Eye
Papers: Identification of genomic enhancers through spatial integration of single-cell transcriptomics and epigenomics
